Organism: Mus musculus
Source: Alliance of Genome Resources disease annotations
Evidence codes: IEA electronic annotation

Associated genes (1):
- Slfn14 (schlafen 14): implicated via orthology, IEA based on SLFN14 (Hsa)

Disease: platelet-type bleeding disorder 20
A blood platelet disease characterized by autosomal dominant inheritance of increased bleeding tendency, thrombocytopenia, decreased platelet dense granules and ATP secretion, and impaired megakaryocyte maturation that has material basis in heterozygous mutation in the SLFN14 gene on chromosome 17q12.
Identifier: DOID:0111055
Synonyms: autosomal dominant thrombocytopenia with platelet secretion defect; BDPLT20; SLFN14-related condition
Parent terms: is a autosomal dominant disease; is a blood platelet disease; is a Inherited Blood Coagulation Disease; is a Hemorrhage
